microRNA set: FBXO10
Species: Homo sapiens
Database: miEAA, miRTarBase mature

microRNAs (9):
- hsa-miR-106b-5p
- hsa-miR-125a-5p
- hsa-miR-17-5p
- hsa-miR-19a-3p
- hsa-miR-19b-3p
- hsa-miR-20a-5p
- hsa-miR-20b-5p
- hsa-miR-519d-3p
- hsa-miR-93-5p
